Organism: Homo sapiens
Source: miEAA, miRPathDB Reactome mature

microRNAs (1):
hsa-miR-125b-5p

microRNA set: Biosynthesis of aspirin-triggered D-series resolvins
